BEX4
Homo sapiens, Harmonizome dataset Pathway Commons Protein-Protein Interactions

brain expressed, X-linked 4. This gene is a member of the brain expressed X-linked gene family. The proteins encoded by some of the other members of this family act as transcription elongation factors which allow RNA polymerase II to escape pausing during elongation. Multiple alternatively spliced variants, encoding the same protein, have been identified. [provided by RefSeq, Aug 2011] (NCBI Entrez Gene Database, 56271)

Link: http://www.ncbi.nlm.nih.gov/gene/56271
Set type: interacting protein
Association: protein-protein associations from low-throughput or high-throughput protein-protein interaction data
Measurement: association by data aggregation

Genes (1):
- UBC (ubiquitin C)
